Organism: Homo sapiens
Source: ChEA3 tissue library, lymphatic
Content: genes co-expressed with the factor in samples of this tissue

Co-expressed genes (300):
CREB3L1, IER5L, CHPF, INHA, TNFRSF12A, NAT2, DOK4, ACSS3, BSG, ANGPTL4, IRX3, FAM20C, SLC7A2, ARSL, IL36R, CCNO, RASD1, PRKACA, CEP170B, PCDHGC3, BDKRB1, CEBPB, MT2A, CYP2C8, HSF4,
SEZ6L2, CYP2C9, GRB14, CDC42EP1, BMP1, FOXE3, TM4SF4, NR2F6, SPX, GPT2, OAT, ZNF579, IDUA, GPC1, NOL3, PIGQ, CTD-2108O9.4, MUC5B, GNPTG, PHLDA2, ANKRD24, SREBF1, SLC25A18, MUC13, GARIN1A,
CLEC11A, RP11-404P21.9, MATCAP1, FAM234A, F10, FBXL21P, PIERCE1, RP11-5A19.5, ATOH7, ELOVL3, SDCBP2, MYRF, AKR7A3, KAAG1, RP11-400G3.5, DCDC2, IL17RC, DECR2, ASPHD1, SHROOM1, C8orf82, GPR37, MAFK, THY1, ABCC2,
GPR39, MT1P1, TMEM184A, RP11-704M14.2, ECI1, RFNG, UBALD1, SLC17A9, PAK3, NRBP2, GCKR, SIGMAR1, SNAP25, HSD17B3, MTND4P19, SCAMP4, NGEF, MTND4P20, CAMSAP3, RAB17, HPN, UCN, MMP15, CHST8, TGFBR3L,
BTBD16, PHC2, MOGAT1, CALML6, CPS1, LGALS3BP, AGT, NFATC4, ZNF512B, CTB-96E2.2, RP11-618I10.2, ABHD12, NLGN2, SLC67A1, MICALL2, MOCOS, SALL1, SRPX2, TAFA5, MLXIPL, MRC2, RP5-966M1.6, CBARP, POR, LYPD1,
H6PD, RIDA, ASGR1, GRAMD4, KIFC3, ASGR2, LRRC73, CYP2C18, PAEP, IGFBP4, PLPPR2, AOX1, INAFM1, FOXQ1, A1CF, QTRT1, LTBR, SCX, ARL14, VARS1, TRIM15, MAGED1, DRC4, SLC6A13, RTL8C,
KNDC1, SMOC1, QPRT, ZNF768, REEP6, ITIH4, CLUH, PCK1, ADSS1, SLC33A2, CDA, OBSL1, PNKD, TMEM150A, UNC5D, RBP4, ABHD8, PAH, NME4, TMEM161A, TMEM198, HGD, MST1, CLPTM1, GUCA2B,
ATP5F1D, USH1C, ADAMTS13, FST, SLC16A14, MGST1, SLC25A1, F5, ELFN1, INF2, SHC1, OPN3, SLC12A7, OR10J6P, NECAB3, ABCC6, ZDHHC11, CYP4F12, TIMP1, FAM174C, CACNA1H, AGPAT1, CYTH2, AC007325.4, AKR1C2,
DACT2, TAT, EVA1A, NAGS, C1orf122, ERLN, FGB, S100P, TSNAXIP1, MATN4, DAP, ASL, GHRHR, RP11-290P14.2, EPS8L3, KYAT1, DVL1, DIP2C-AS1, DNER, ZNF598, NNMT, LAD1, SMUG1P1, CST3, ANO8,
ITPKA, DPM3, F7, RHBDF1, ATP1B1, SERPINA4, AKR7L, UGT2A3, NCLN, PIK3R2, RP11-132A1.6, HAL, SDF4, AC004870.5, ITGB5, PCDHGC5, SHC2, ECM1, IGFALS, MST1L, ASS1, MSRB1, PRR22, PCOLCE, PRDX6,
PPARGC1A, AC112229.1, GS1-21A4.2, ANGPTL3, CA5A, LRRC26, RTL8A, ABCC6P2, P4HB, MAST2, NAGLU, FZD2, ARHGEF10L, APCS, AC009133.22, FNDC4, TCN1, MRPL41, SDS, C9orf50, FOXL1, SOX12, ENDOG, RP11-618I10.1, NECTIN2,
RDH5, FOXA3, DUS1L, LCAT, C6, TCIM, KLKB1, SCARF2, GREM2, SPR, GTF2IRD1, BAIAP2L1, PLXNB1, PLOD3, TNFRSF1A, SAA4, KRT7, RNF128, CRCP, BDKRB2, NFIC, SLC26A9, C2orf72, PAK4, ARG1

Transcription factor: ZNF703 (zinc finger protein 703)
